# phosphatidylcholine acyl-chain remodeling

Organism: Homo sapiens
Source: Harmonizome dataset GO Biological Process Annotations 2025
Set type: biological process
Association: gene-biological process associations from curated gene annotations
Measurement: association by literature curation

Remodeling the acyl chains of phosphatidylcholine, through sequential deacylation and re-acylation reactions, to generate phosphatidylcholine containing different types of fatty acid acyl chains. (Gene Ontology, GO_0036151)

Genes (15):
MBOAT7, LPCAT2, PLB1, NR1H2, PLA2G4B, PLA2G4C, MBOAT2, PLA2G4A, LPCAT4, TMEM86B, LPCAT1, LPCAT3, DBI, NR1H3, PLA2G2F

Link: http://amigo.geneontology.org/amigo/term/GO:0036151
